Organism: Homo sapiens
Source: MSigDB 2026.2.Hs, KEGG MEDICUS pathways

Members (26):
PXN, LIMS2, FERMT1, ACTN1, ITGAM, FGG, SRC, PARVG, C3, ICAM4, FERMT3, PTK2, FGB, VCL, FGA, FLNB, FERMT2, PARVA, LIMS1, TLN1, ACTN4, PARVB, ICAM1, ITGB2, TLN2,
FLNA

Set: KEGG_MEDICUS_REFERENCE_INTEGRIN_ALPHAMBETA2_SIGNALING
Pathway Definition from KEGG: (iC3b,FG,ICAM1/4) -> ITGAM+ITGB2 -> (Adaptor,FAK,Src). Integrin alphaMbeta2 signaling. Pathway ID: N01976. Pathway type: Reference. Pathway class: nt06548 Integrin signaling.
Exact source: N01976
